Organism: Homo sapiens
Source: Harmonizome dataset DisGeNET Gene-Disease Associations
Set type: disease
Association: gene-disease associations curated from genetic association studies
Measurement: genetic association by data aggregation from genome-wide association and other genetic association studies

Genes (1251):
MIF, FAP, CYP2A6, PRDM1, FAT1, IL18, UQCR10, STAT1, FADS2, SETD1A, CALCR, TRIM13, RDX, IL18BP, PTGER4, FKBP5, GCHFR, IL33, IL17C, IMPACT, SLC22A1, CERS1, FGF7, MTR, DSC2,
EBNA1BP2, P2RX7, CYP27B1, SDC1, CCL8, GPR3, GH1, OCTN3, FOXP3, ABCB1, IL7R, MST1, BGLAP, HSPA4, IL20RA, CALM1, SLC23A1, HP, FAS, FH, LATS1, CHI3L1, SLC12A9, ADA, RABEPK,
MUC3A, ELANE, TNIP1, CD99, SERPINA1, MUC12, APAF1, ATG16L2, IL10, TSLP, CRB1, SF3B1, ALOX5, S100A8, HLA-DPA1, NICN1, PSMG1, TCF7L2, FPR2, CCRL2, CASP9, ADAM17, HIF1A, KDR, VIPR1,
COL11A2, CX3CR1, REG4, TP63, ATN1, RAC1, CDH11, PANX1, SHC1, GRB2, IL13RA2, SPMIP8, UBE2L3, RARA, CRP, THEMIS, MARVELD2, PIK3CA, NEURL1, NR5A2, BCAS3, CDH1, IL34, RPS6KB1, PSMB6,
SBNO2, MMP3, EIF2B5, RAP1A, GSTA1, CCL25, HAMP, MAS1, AOX1, MTHFR, F11R, TGFBR2, PLAU, PIK3R3, PRTN3, IFNG, IL18RAP, S100A12, CDAN1, SUCLA2, JAK2, SERPINE1, DEFA1, IL1A, PLA2G1B,
FEN1, REG1A, KLK1, PTPN2, HLA-DRB5, PSMB9, INAVA, PSEN2, APLN, HSD11B2, TYMS, HPGD, PLB1, GLP2R, CDKN1A, ENTPD1, MUC1, AHSG, EPHB4, RGS14, MAPK8, MTRR, HDAC6, LOX, IL12A,
NOTCH1, CCND3, ZNF365, NCR2, LEP, TNFSF9, IL27, NLRP1, DAG1, CDCA5, CD19, RABGEF1, EGF, ASAP1, IMPG2, PLCL1, CSF2RB, BMP7, RBX1, BCKDHA, MAP3K14, MAT1A, EPHX2, FGFR1, SLC1A5,
DEFB103A, LXN, IL5, GLB1, XPNPEP1, MUC4, HFE, DEFB4A, INKA2, ROCK1, HDAC5, ITGAL, VPS4B, ELAVL1, IAPP, FCN2, IER3, RASGRP1, NXF1, IPMK, MTFMT, ZMIZ1, TCTA, TFF1, PAFAH1B1,
SNX20, TUBD1, CXCL8, MICB, LOC102723996, XPO1, OPRD1, CDC37, CD28, CHPT1, LRP6, HLA-DQA1, PF4, CYP26B1, LTA4H, SGK1, MDK, SLC39A8, EMSY, DENND1B, NLRC4, MMP9, FUT2, NR1I2, S100A1,
PLA2G2A, GART, OSMR, NR4A1, ACTA2, IL24, LRRK2, PSMB10, SELL, INPP5D, FCGR3B, CBR1, CASP1, CD83, HLA-DRB3, RIPK2, DNTT, PLCG2, LITAF, MMP7, DEFB104B, ATG16L1, IL17RA, ADRA1D, ACP1,
RTEL1, STK11, CD244, HIPK1, MYC, TNF, ITGAX, IL3, SLC9A8, GEM, CYP2D6, SH2B3, MMP2, DCC, NR0B1, FOSB, IFNA4, MORC4, NSFL1C, HELB, CSF2, GLP1R, TNFSF8, AHSA1, KRT1,
ARHGEF7, IL33R, SOCS1, ITGB1, PROM1, KLRK1, XDH, LOC101060233, IFNA13, CYP3A4, MGLL, PCNA, FOS, MPO, PTGS2, HRAS, MCL1, FCHSD2, RAC2, AOC1, STAT5A, FGF2, TRB, JAK1, MEPE,
BCL2, CCL11, CCAR1, ZNF831, PSMA7, DMBT1, MAPK1, NR1I3, AICDA, FCGR3A, IDH1, PTPRC, CARD10, PGLYRP3, MUC17, IRF5, TGFB3, CEACAM6, VEGFA, BANK1, ARHGEF28, CXCR5, LY96, MMP10, FRG2,
JUNB, ZNF281, S100A9, AKT1, TNK2, ARHGEF2, SLC22A4, PKIG, LANCL1, TRAF3, CXCR4, CLEC11A, CRK, PPARA, CPEB4, ARSA, ARHGEF6, TFF3, CRX, RIT1, TRIM22, HLA-DQB2, PSORS1C1, CD163, FERMT1,
ANKRD30A, VSIR, HMOX1, LOC102723971, SOD2, IL6R, TNFRSF25, TNFRSF1A, RASSF1, SLCO2A1, MACROD2, TLR8, GLYAT, ASAP2, JAK3, SLC10A2, LAMP1, RETN, HMMR, ATG4A, RIPK3, CD96, MAGT1, CDC42SE2, POMC,
VIP, TRA, SUOX, AGER, NCF4, MTMR3, GALNT2, SKAP2, SLC15A1, PHOX2B, FOXO3, TP53, PLA2G6, NOS3, UBD, HLA-DRB1, CAMP, SMAD4, NF1, IL10RB, ACSBG1, NPR1, TRAIP, TYK2, AGR2,
NFATC2, ETS1, ACE, PLAAT4, CFB, PDX1, IL32, STEAP3, CCDC88B, GPT, SPN, PLA2G10, COL3A1, KIR2DS1, NR1H4, GCG, MYRF, JUN, HMGB1, EHMT1, LPAR6, KAT5, CIBAR2, VDR, NAT2,
MGMT, NPL, LTB, IL1R1, HSPA2, PLA2G4A, P4HA2, CD38, CACNA1E, FABP5, PAEP, S100A4, XCL1, ISG20, CD1C, TLR6, IL21, F9, RELA, RNASE3, CCND1, PROC, PROSER1, IL15, CD226,
AHR, FHIT, C3, KCNN4, CST3, SMAD5, DNASE1, LURAP1L, TWIST1, CUZD1, IL2, EFNB2, RUNX1, ARF6, ERBB2, PPP1R1A, ZGLP1, PON3, PSTPIP1, CXCL10, P4HB, FUT3, GPR18, RORC, FNBP1,
USO1, EP300, GNAO1, SST, LTBR, MDFIC, RAD50, NPR3, NFKBIA, CXCR3, BTNL2, RHOA, ASCC1, MYO9B, PADI4, PMP22, SHANK3, IRF8, ISX, CCL4L1, CCL19, ITPA, CASP8, NFKBIL1, CARD8,
TNFSF13B, SYT1, ICOSLG, DMD, NSF, NR2C2, MUC5B, SLC39A11, ING1, XIAP, HLA-DRB4, BLTP1, FKBP11, MYLK3, MAGI1, TAP2, OPTN, SMAD2, BCL3, EGFR, CAVIN1, CCL27, ACKR2, AZIN2, DEFA5,
CREB1, GPR119, LRRC3C, CTLA4, ANTXR2, PML, TRAP1, IL21R, ACCS, HSPA6, NT5E, KPNA1, PGLYRP4, MPZ, BEST1, GPER1, TLR10, ABO, TMEM183A, CDKN2D, DNMT3A, PARP1, SLC52A2, ZNF300, CSF1,
FDCSP, AADAT, CD160, KCNN1, CREM, NT5C3A, LACC1, UGT1A7, EGR1, MLH1, TNFAIP6, CCR6, AIMP2, XBP1, ERAP1, ITGB2, ELF1, KRIT1, INSRR, NPEPPS, IFNGR2, KYAT3, IFNB1, IDO2, IL3RA,
LAMP2, FKBP4, HPGDS, POU5F1, SAT1, TRAF3IP2, HGF, CCN2, GATD3, SFTPD, ZPBP2, KIR2DL3, APOA4, HGFAC, APEH, TNFRSF9, LORICRIN, TBX21, RIPK1, TCF7, MST1R, DEFA6, ALPP, CYP4F3, TNFSF15,
ALB, UST, CARD9, CD40LG, ACSS2, IL16, MYLK, RTRAF, NOS1, FGF23, IGF1, CXCL5, SLCO3A1, SLC22A5, PKM, MARCO, LCN2, GHSR, PNN, CCR9, TET2, CRNKL1, ARHGDIA, ACO2, PRKAR1A,
LDAH, NLRP3, SLPI, ADCY3, CD14, S100B, ADAM30, PLEK, VIM, ARMH1, CCL3L1, ARR3, IRAK1, PER2, IL22, GAL3ST2, HEATR3, PER3, HNRNPA1, PLG, CLEC2D, PSMD7, CXADR, LOXL2, GSTT1,
SAA1, PON1, RIC8B, SCAMP3, COL1A1, ASXL1, GSDMA, DSP, CCL4, SLC6A4, CX3CL1, IL1B, NCF1, KIR3DL1, CDK5R1, RAVER2, CALM2, DYM, GUCY2C, MED13L, MTX1, DHDDS, STAT6, DEFB4B, HLA-G,
VCAM1, IKBKB, IRF6, CNR1, TNFRSF14, IL10RA, MUC3B, ADGRL2, F13A1, BPI, YWHAE, AXL, IFNA1, SYK, KIF3A, MUC2, PRKCA, PROX1, ULBP1, CCR1, ANKRD55, ICAM1, CD274, ZNF148, CFLAR,
EPHX1, CASP3, DHPS, DOCK11, LOC105375355, CTNNB1, CLDN2, ACACA, ARG1, NXPE1, GLI1, MNAT1, LTF, CEACAM8, UBASH3A, ALDH5A1, ELMO1, OCLN, HDAC2, PGA5, IL17A, TAC1, IFIH1, TRAF5, VAMP3,
ALDH1A1, CDH13, ATG2B, LGALS3, LTA, TNFRSF11B, SBSPON, NME6, ABCG2, ACAD8, MOK, UBE4A, PARK7, WNK1, WNT2B, CEP43, CD80, OSBPL3, HSP90B1, GCKR, IL23R, MMP1, SIRAL2, RSPO2, PPARG,
PRDX6, IGFBP5, NEU1, IL15RA, TLR1, CYP19A1, UBE3D, ACTB, SMUG1, DECR1, SFXN1, RBM45, DKK1, MDM2, TREM1, TNFRSF6B, ACE2, ANXA2, IL6, MUC13, SEPHS1, TNFRSF10C, IL1RN, GSDMB, HERC2,
HLA-DRA, LGALS4, IFNGR1, RUNX3, TIMP1, MUC5AC, SCYL1, TLR3, ITLN1, TACR2, MADCAM1, C4B, CA2, OPN1MW, CABIN1, IL13, CLN3, FFAR4, C17orf67, IL9, GPR55, HDAC7, MAP3K8, GSN, IRF1,
MIP, PDCD1LG2, PTPRF, CD40, COL7A1, PIGR, FADS1, ERBB4, CHUK, TBPL1, MYLK2, NPY, KSR1, NOD1, F2R, CRTC3, HDAC11, IL4, CALCOCO2, RUNX2, FOXA1, MAP3K7, IL23A, AKAP13, ORMDL3,
SOAT1, IRGM, IGSF6, ITGB3, ESR2, CLEC4D, PNKD, IL12B, HLA-DQB1, CLEC16A, HLA-A, STAT5B, GDNF, CD6, IL37, DPP4, CXCL6, CCR7, CXCR2, FCGR2A, ATP6V0A2, NUDT15, CD33, HPSE, HSPA1B,
LPP, NLRP11, TNFAIP3, CCL21, CCL20, GPR65, TERF2IP, PARM1, ATXN2L, LRPPRC, GDF1, CDC42, PTPN22, CD47, STK4, COMP, DEFA1B, MARCHF1, IL4R, GUSB, TERF2, HSPA1A, SEMA6A, LGALS9, CCR3,
CORO7, DPP8, GP2, MEFV, NR3C1, IL19, KIR2DL2, MAGI2, NFKBIZ, REEP6, PIK3CD, ERAP2, MASP2, LYZ, IL17F, CCR2, PRDM5, TPMT, FOSL2, DEFB1, MSH2, THBD, FBLN5, SLCO6A1, TAC4,
FASLG, AIF1, BACH2, TNFSF14, HAVCR2, EGLN3, GAPDH, CLU, MAP1S, APOA1, MAP2K1, DEFB104A, F5, PRKCB, GATA3, CTSS, CLEC12A, RNASE2, YWHAZ, MPRIP, PI3, STAT4, VIL1, IL18R1, TG,
IFNA10, MYDGF, GADL1, THADA, CCL5, IL38, GSTM1, BRD2, SGSM3, LCT, SLC14A2, ORM2, PTPN6, MUC19, TAGAP, BRAF, CD3D, GRK5, TKT, F2, NDFIP1, IL26, MSC, ATF3, C1orf141,
MLN, PTPRJ, INS-IGF2, SMAD3, CUL1, MCAM, TACR1, IGFBP3, TFF2, GHRL, ECD, NDUFS7, IL25, GALM, TGFB2, ST14, CDKAL1, LGALS3BP, IRAK3, ZBTB38, TCF21, CXCL12, MGP, TLR4, ERN1,
JAZF1, DAP, PTHLH, IDO1, FAM171B, GZMB, NHERF1, NELL1, MARCHF7, TLR9, MERTK, KIR3DL2, TIMP3, TPM3, TAB2, CDKN2A, CYP2J2, NKD1, RPGR, GPR35, FOXP2, GDE1, P2RY14, FAM177A1, ECM1,
GRAP2, CALM3, CD24, PIK3CG, MT2A, HSP90AA1, SLAMF8, FAAH, GORASP1, LRG1, IRF4, THY1, FN1, MTOR, ARRB2, DSG2, ITGAE, TRAF4, TNFRSF1B, JUND, SLC22A23, SAP130, PGAP3, GPX1, RNASET2,
CDKN1B, ALPI, ELAVL2, TGFB1, MEGF8, FCGR1A, ATF4, BSN, RPSA, SLC28A3, HLA-B, NGF, TMEM201, FCRL4, SMAD7, CXCL16, SH3GL1, CD86, RMI2, FNDC3A, NFIL3, CDX2, APOE, TNFSF10, PRRT2,
SPG7, HTR7, RFT1, CORIN, GNB4, CLCA2, NOS2, NKX2-3, HLA-DPB1, TMEM258, UBAC2, FCN3, SOCS3, IL11, ESR1, ATG5, SPMIP7, KRT8, MAP3K1, MMRN1, GPBAR1, SLAIN2, CD300LF, HSF2, PRKCQ,
HBB, OPN1MW2, TLR2, ADIPOQ, TSPAN14, NHS, IL12RB2, CCNY, HNF1A, APC, LANCL2, RNF19A, KYAT1, SEC14L2, USP25, CD69, NOD2, DNMT1, VDAC1, ULK1, CLEC10A, SUCNR1, MBL2, RNF138, CXCL1,
INTS11, TLE1, ZGPAT, TEX9, CPAMD8, TCF4, NFATC1, MT-CO2, HNRNPD, CLEC4A, SFRP2, HORMAD2, ODC1, DDX39A, TLR5, TAP1, SOD1, NEDD9, MS4A1, ANXA1, MAPK14, LPIN2, WDR19, IL2RA, SP140,
CSF2RA, TRIM33, TCN2, STAT3, CAMKMT, IL17D, AGT, PIK3CB, CCL4L2, CDH3, PTGDS, DEFB103B, IL6ST, KCNQ2, FLNB, LPL, RCL1, PDCD1, CLDN8, UBE2I, CBX3, ACAT1, C4A, SLC11A1, SELENBP1,
KEAP1, CFTR, EZH2, SPP1, NPC1, HNF4A, DEF8, KNG1, CYP4F2, CYP1A1, TMBIM1, CLDN5, LYRM4, UGT1A1, PGLYRP1, CCL7, NPSR1, PTEN, GHR, DSG1, TNC, VWF, REG1B, PANX2, BAZ1A,
GNA12, HAT1, ADORA3, VTA1, NAT9, KRT20, AMT, NFKB1, FIBP, GOLGB1, DPEP1, FCRL3, TTLL5, CHST15, TBC1D9, LAMB1, FZD4, RBMXL1, SF3B3, DLG5, CCL2, DRD2, ATXN2, CCR5, DOCK7,
HLA-C, KAT2A, SRC, ADCY7, WIF1, CXCL9, ZAP70, VTN, G6PC3, KIF21B, NFE2L2, RAVER1, SLC25A20, GOT2, POLDIP2, EBI3, MICA, HMG20A, GPR68, ATF2, EIF2A, ITGAV, GNG11, CSF1R, PUS10,
VWA7, LBP, ELAVL3, ITGAM, TRPC6, CYLD, CD209, CELSR3, DLG1, CASR, TOLLIP, NTF3, IL7, VPS52, FRG1, CMC1, TRAF6, SLC12A2, HPN, RSPO3, PPP2R3C, DUOX2, PLA2G15, OR10A4, KLRC4-KLRK1,
CD44

Set: Crohn Disease
Link: https://www.disgenet.org/browser/0/1/0/C0010346
